Transcription factor: ZIM3 (zinc finger imprinted 3)
Species: Homo sapiens
Database: ChEA3 tissue library, lymphatic
Content: genes co-expressed with the factor in samples of this tissue

Co-expressed genes (300):
CYP2W1, MTCO1P25, IGHVII-20-3, CCDC38, STMND1, AC092933.4, PDCD6IPP1, DNAAF6, KRT42P, ELOCP33, DMBT1L1, TNPO1P1, CDH15, ZNF843, ARMC3, SYCP1, RP5-994D16.11, CTB-134H23.2, ATP1A4, LURAP1, CHGB, CCDC81, RP11-15G8.1, KIAA1958, RP1-303A1.1,
ADGRD2, RPS11P6, CA14, VN1R1, CTD-2651B20.5, AMIGO3, KCNJ14, NEK5, EIF2S3B, ARHGEF39, ZNF326, DUOX2, RP11-791G16.2, ASZ1, PDE11A, SLC25A41, AC017081.1, AC017081.3, RP11-1348G14.1, TMPRSS12, NRL, KLB, COX6B2, IL5RA, GSG1,
IGHV3-72, CRX, RLIMP1, GRAMD4P3, AP3B2, CTD-2192J16.24, KLHL33, UBE2L5, RPL21P122, RP4-791C19.1, CH507-42P11.1, AC016716.1, RP3-514P16.1, VENTXP4, RP11-428G5.4, RP11-51L5.7, PABPC1P10, CNN3P1, RPS7P14, TRAF6P1, RP11-510I21.1, XXBAC-B562F10.12, SLC25A6P6, ZNF736P8Y, AC020983.5,
GRK4, PTGES3P3, RP11-215G15.4, RP5-935K16.2, IGHV3OR16-12, DDX10P2, IGHV3-52, AP000721.4, MSNP1, RP11-314A15.2, U91328.2, PMS2P11, NCAPD2P1, HNRNPA1P12, RNF5P1, CXorf58, CCDC27, RP11-435F17.1, AC007041.2, DMRTC1, AC019070.1, CIMAP1A, NRADDP, RP11-466F5.9, RP5-994D16.12,
AC012066.1, AC018755.16, EFCAB10, NBPF17P, RPL12P8, RP11-680E19.1, RP11-347H15.2, CCDC77, RP11-52B19.10, CTD-2623N2.3, RPL32P3, CNBD2, C1orf56, PIPSL, MEGF11, HSFX1, RP11-613M10.9, MBOAT4, PCARE, AL023806.1, AC008268.2, RP4-701O16.5, ALKBH4, GAPDHP1, JPH4,
RP11-340I6.6, CDNF, UTP15, MYCBPAP, FBXW4P1, CTB-52I2.4, RP11-134E15.2, ZNF101P2, RPS10P3, DMRTC1B, UFSP1, CLCN3P1, SERBP1P5, FTLP10, GAPDHP68, HSPA1L, RBM23, NOTO, CH17-60O17.11, IGHVII-44-2D, FOXH1, TAS2R64P, RP11-428G5.7, GOLGA8S, RP11-226E21.4,
LRRC37A15P, PCDH11X, ZNF564, TRIM4, TUBD1, RP13-130D24.1, RBMY2FP, PRSS40A, CDC20P1, FOXI3, ZIK1P1, IZUMO2, RP11-570L14.1, PANO1, TPM4P1, RP11-210K20.6, PNLIPP1, IHO1, CHRNE, ARSG, THAP6, TMEM239, AP002962.1, PRND, TMEM108,
FAM221B, HNRNPA3P15, LRRC4, OR7A17, BTRC, RP11-729L2.2, GABRB2, AC011742.3, OR52U1P, ZNF665, RP11-266I3.1, IGHV4-28, ZBTB21, RP11-46H11.2, ZNF445, SUN3, SKINT1L, UPF3AP3, ZNF556, PRMT8, OR8S1, BNIP3P1, CYP2B7P, IGHV4-59, RP11-478C6.4,
CHRNA7, AL132640.1, AC010522.1, RPS20P15, GSTT4, TDRD12, RPS17P5, CCDC62, AL590762.11, RP11-792A8.3, CTD-2349B8.1, RP11-491H9.4, RNF39, GK5, P2RX3, RP11-883G10.1, RPL23AP35, NUBP1, ZG16, NONOP2, AANAT, PXT1, PIWIL2, RPL34P6, RP1-223H12.5,
RP11-829H16.5, CTB-20D2.1, RP11-253I19.4, NUCLEOLINP1, CTD-2583A14.11, KLF3P1, HMGN2P46, GPATCH1, HMGN1P36, MTCO3P21, SDHDP2, RPS3P2, RP11-274B21.1, AC016894.1, RP11-383F6.1, MAGEA10, DELEC1, RP11-114G11.3, MTCO2P2, CFAP92, RPS15AP10, TBX4, RBBP8P1, RP11-109M19.4, RP11-545M17.2,
RP3-453I5.2, RP11-142L1.3, NDUFA8P1, AC074019.2, RP11-267N12.2, CYCSP32, EIF2S2P5, AC062016.2, RP11-417N10.5, ZNF844, AMD1P4, ARSB, RPL26P35, RP4-673D20.5, PSMD10P1, MTNR1B, TRAJ30, KRT8P34, AKR1B10P2, AP000662.9, TUBB4BP2, MKI67P1, GS1-124K5.10, PTH2R, IFNA5,
ARHGAP19-SLIT1, CTB-10G5.1, TRAJ17, RP11-483G21.3, FAM27E3, MGAT4EP, MTCO3P22, CEACAM22P, SLC19A4P, RP11-378G13.2, AC063976.7, CTD-2369P2.12, LTV1P1, RIMKLA, IGKV1D-16, RP11-428L21.2, RP11-807E13.2, MYL12BP2, ARHGAP42P5, UGT2A1, RP11-544M22.3, FAM9B, MAS1, TMEM105, BNIP3P27
